Organism: Homo sapiens
Source: ChEA3 tissue library, lung
Content: genes co-expressed with the factor in samples of this tissue

Co-expressed genes (300):
RCOR2, OLIG1, PRDM13, OLIG2, XKR7, CAMKV, IGSF21, NCAN, KCNJ4, SCRT2, NHLH1, OGDHL, HPCA, PRAME, RP11-834C11.12, CPLX3, RP1-302G2.5, KCNC1, SEPTIN3, KCNH2, PPP1R17, CRMP1, BTBD17, ATP1A3, POU2AF2,
SOBP, NEUROD6, GAGE2E, HMX2, CACNA1B, SLIT1, CDK5R2, H2AB3, AC152010.1, RIPPLY2, SYNDIG1, FEZF1, GNG13, MYT1, CCDC92B, CHAT, GPC2, RHOXF2, NKX2-6, MAGEA5P, ANO7, CTNNA2, NCAM1, PIMREG, SH2D6,
MPP2, DPYSL5, EMILIN3, SLC8A2, SULT4A1, RIMS4, DLGAP3, FNDC5, MYOD1, RHBDL3, HOXC4, SCRT1, PDZD4, RGS13, GAGE12J, TDRD12, MTCO2P12, HOXC5, PSD2, TMEM74, PPM1E, H2AB2, KCNA2, LHFPL4, RP11-635O16.1,
SALL3, DRD2, WSCD1, MAPK8IP2, NTN3, SYP, TMEM151B, HDAC2, BEND4, HES6, COL11A2, CTD-2085J24.5, BRSK2, SNAP91, B4GALNT4, HNRNPUL1, TRPM5, RPRM, TLCD3B, HEPACAM2, CRABP1, PDSS2, DLL3, MDC1, CRACD,
RFLNA, SLC18A3, CHAF1A, BARHL2, MCM7, LZTS1, ESPN, RAB39A, PKN3, HS6ST3, ATG5, INA, AASDHPPT, STMN3, NOXO1, LRRC56, SOD1P3, CTAG1B, KCNQ4, UNC13A, KNOP1P5, PASD1, RP11-424C20.2, ANKRD13B, CTAG1A,
XPO5, CRHR1, FAM222A, KIF1A, GPRIN1, MAGEA12, PAQR4, EYA2, MTCL3, HMX3, UBE2SP1, HOXC6, BRSK1, SRPK3, KIF5A, EPHA8, ACTL6B, EEF2, POU4F1, LMNB2, NYAP1, ILF3, ADGRL1, GJC3, IGKV2OR2-10,
JPH4, L1CAM, PLEKHG5, HTR3E, MYBPC2, AZGP1P1, CCDC177, TMPRSS5, PDE2A, KCNH3, COL9A3, SNTB1, SMG9, LHX2, NXPH4, SCAMP5, CCDC188, SEMA6C, HIRA, FBLL1, RBM38, LSM14B, INSM1, TNNI1, WDR62,
CITED1, NRG2, HOXC10, EPOP, RAC3, CBLN1, TMEM121B, KLHDC8A, BEX1, TMEM198, RTN4R, DEFA6, MYC, RSPO4, SPINDOC, SLC10A4, GAL3ST3, FBL, TCF3, HOXC9, HCFC1, TYMS, DGKZ, RP11-261B23.1, NSD2,
MTA1, TMEM201, MCM2, MAGEA6, PHC1P1, SGTA, RP11-433A19.2, GRM2, RUNDC3A, ISM2, ASCL2, LACTBL1, ASPNAT, CLPSL2, SCG3, SMPD4, GDF1, HOXD3, RASD2, ARHGEF19, MAGEA4, NEFH, APBA2, CTB-50L17.10, CPLX1,
E2F1, ATAD3A, HOXD9, RGS8, TFDP1, NKAIN1, OR14A16, MED15P4, MAGEA2, MAPK8IP1, GNB3, RP11-530A18.1, UHRF1, HRH3, SH3GL2, INHBC, SNRNP200, UBE2O, RBFOX1, ZBTB12, ELOBP2, SYNCRIP, SPSB4, DLAT, UBTF,
MSANTD4, PODXL2, DBH, LIN28B, PHF21B, VGF, CBFA2T2, NF1P8, RP4-604G5.3, MYADML2, NOC2L, CDC25A, ABCC8, INHBE, HOXC8, RIMS3, LOC102724560, ATP2B2, TAS1R3, CDC45, ARNT2, DDN, ADAM22, BMX, ERCC2,
TMEFF1, SMARCB1, RIMBP2, CDK11B, CELSR3, MAGEA9B, AC245015.1, UBA2, SART1, MCM3, TOMM40, MARCKSL1, FOXO6, CBS, CENPV, PRRC2A, TIMELESS, MAZ, DNMT1, FBXL16, CELF3, CHD4, PRPF6, ZDHHC22, MEX3A

Transcription factor: NKX2-4 (NK2 homeobox 4)
